# SPIC (Spi-C transcription factor)

Organism: Homo sapiens
Source: ChEA3 tissue library, other lower GI
Content: genes co-expressed with the factor in samples of this tissue

Co-expressed genes (300):
NIPA2P4, FCRL4, FDCSP, TLR10, TRAT1, KRT77, CLEC9A, KBTBD8, STAP1, IL22RA2, CD69, TNFSF11, THEMIS, GVINP1, P2RY10, RP3-340H11.2, GCSAM, EVI2A, STK17B, RP11-424M22.1, ICOS, ARF4P4, CR2, RGS18, DNASE1L3,
CSNK1G3, EIF4A2, RIMBP3C, C12orf42, MS4A1, GPR34, TRGV11, IGHVIII-20-2, CTD-2183H9.3, FCF1P9, RP11-269M20.2, RHEBP3, RP11-62C3.8, NUS1, FLT3, TRAJ51, NIFKP7, DEFB133, MTCO2P4, ENTHD1, OR11I1P, AC063976.1, RP4-592A1.4, Z95114.7, MTATP6P13,
MTND5P20, DPRXP2, FYB1, PTPN2P1, RP11-3K24.2, CTD-2272D18.2, FCRL1, ADCY9, SSX6P, AC024082.3, RP11-449D8.3, IL9, PTPRC, AC112229.6, NR1H5P, KCNJ16, COP1P1, MARCHF1, RP11-665E10.5, IMMTP1, DENND1B, AC018696.4, CH17-333M13.2, VN1R110P, RP11-18O15.1,
FTH1P9, HIGD1AP18, SYF2P2, MTCO2P29, B2M, TIFAB, IKZF1, DAPP1, GAPT, FABP5P5, RP11-402J7.2, GPR174, RP11-745A24.3, GPRIN3, DEFB126, PRDX3P3, NDUFA5P1, TMEM167AP1, RP11-277E18.2, ZNF75A, RP1-180M12.1, ARPC3P5, SAMD9, CTD-2325K12.1, P2RY13,
NIFKP3, EMBP1, GPR183, PIK3CG, RP11-225N10.3, MTATP6P18, AC011742.5, MTND6P15, HMGB3P1, SNX29P1, BCL11B, RP11-754I20.3, C1DP5, DAZL, MIA2, SKIL, KLRF1, AL133244.1, MORC3, KLRB1, NEPNP, H4C11, UBD, HLA-DRA, RP11-686D22.6,
TNFAIP8, BANK1, HSF5, PCGF5, SLC30A1, DOCK10, RP11-325O24.2, FCRLA, PAICSP3, CD1C, CEPT1, C1GALT1, TRBV12-3, VCPIP1, GOLGA5P1, ST8SIA4, GCSHP4, PRKCB, FOXN2, JAK2, TRAV9-2, TRAJ52, SIGLECL1, SH2D1A, RHOT1P3,
TNFSF13B, CCSER1, TLR1, ZDHHC21, CD200R1, STX7, PTP4A1P1, WASHC4, CTD-2287O16.3, AK4P5, CNOT6L, AHR, BNIP3P41, ABHD13, RALYL, TSHB, ANKRD36BP2, RP11-690D19.4, NEK7, CYRIB, RP11-75L1.6, PRKACB, OSBPL10, RPL7P43, LMBRD2,
RPS23P5, SACK1B, RAB8B, RP11-395I6.1, CRBN, RP11-674E16.1, RNFT1P2, LNPEP, RPL23AP29, ARHGAP15, TRGC1, RP11-638I2.10, CD244, MBNL3, ARL5A, STAG2, WDFY4, RPL39P18, ZNF124, VCAM1, AOAH, LCORL, H4C9, RP11-107K17.2, GIMAP4,
KLHL28, SAMD9L, ARAP2, NDUFB5P2, IFIT5, TCL1A, CCDC126, SLC9A9, ETNK1, GLRX5, DCUN1D1, PLCG2, TAGAP, VN1R11P, PLEKHF2, NT5C3A, ANKRD44, RP11-395B20.2, RP11-310K10.1, HMGB3P26, RP11-129G17.2, PROX1, SLC35F5, CREBRF, CREBL2,
MTND5P5, BIRC2, CYTIP, ATP8B4, SNX2, DNAJB14, CTLA4, RNASE12, OR2B7P, AP1S2P1, FAM135A, FPGT, RP1-172I22.1, ATP8A1, HHEX, CYLD, PUS10, TBL1XR1, ARHGAP12, CD2AP, MAP3K2, ARHGAP5, SEPTIN14P4, PAX5, CCR6,
GZMK, RP11-707G14.8, FABP2, RNASE6, RP11-324H7.1, TMEM243, AFTPH, SHOC2, RIGI, IPMK, MTND1P3, RP11-68E19.1, MTCO3P15, SATL1, EFCAB13, RP11-57A24.2, RP11-33E15.1, SPTLC1P4, RP5-1147A1.2, INO80D, SGMS1, AMY1B, USP12, ARHGEF6, FAM204BP,
MIER1, HIGD1AP8, ERBIN, RALGPS2, ACTR3, H3C4, DCK, LIN7C, SLC26A2, H4C1, RP11-407N17.3, ADAM18, BTLA, CPEB3, IRAG2, H3C12, RP4-669B10.6, IL7, CALM2, BTK, RPL37P1, RNF19A, FSD1L, AC007679.4, RP11-3D23.1
